LTK
Homo sapiens, Harmonizome dataset Pathway Commons Protein-Protein Interactions

leukocyte receptor tyrosine kinase. The protein encoded by this gene is a member of the ros/insulin receptor family of tyrosine kinases. Tyrosine-specific phosphorylation of proteins is a key to the control of diverse pathways leading to cell growth and differentiation. Multiple transcript variants encoding different isoforms have been found for this gene. [provided by RefSeq, Oct 2008] (NCBI Entrez Gene Database, 4058)

Link: http://www.ncbi.nlm.nih.gov/gene/4058
Set type: interacting protein
Association: protein-protein associations from low-throughput or high-throughput protein-protein interaction data
Measurement: association by data aggregation

Genes (11):
- PIK3C2B (phosphatidylinositol-4-phosphate 3-kinase catalytic subunit type 2 beta)
- PLCG1 (phospholipase C gamma 1)
- TNK2 (tyrosine kinase non receptor 2)
- CBL (Cbl proto-oncogene)
- RAF1 (Raf-1 proto-oncogene, serine/threonine kinase)
- SHC1 (SHC adaptor protein 1)
- PTPN1 (protein tyrosine phosphatase non-receptor type 1)
- PKM (pyruvate kinase M1/2)
- ERRFI1 (ERBB receptor feedback inhibitor 1)
- PIK3R1 (phosphoinositide-3-kinase regulatory subunit 1)
- RASA1 (RAS p21 protein activator 1)
